# esophageal cancer

Organism: Xenopus tropicalis
Source: Alliance of Genome Resources disease annotations
Evidence codes: IEA electronic annotation

A gastrointestinal system cancer that is located in the esophagus.

Associated genes (23):
- akt1 (AKT serine/threonine kinase 1): marker via orthology, IEA based on AKT1 (Hsa)
- bhlhe41 (basic helix-loop-helix family member e41): marker via orthology, IEA based on BHLHE41 (Hsa)
- cxcl2 (C-X-C motif chemokine ligand 2): marker via orthology, IEA based on Cxcl1 (Rno)
- cyp1a1 (cytochrome P450 family 1 subfamily A member 1): implicated via orthology, IEA based on CYP1A1 (Hsa)
- cyp24a1 (cytochrome P450 family 24 subfamily A member 1): marker via orthology, IEA based on CYP24A1 (Hsa)
- fgf2 (fibroblast growth factor 2): marker via orthology, IEA based on FGF2 (Hsa)
- gpx3 (glutathione peroxidase 3): implicated via orthology, IEA based on GPX3 (Hsa)
- gstm1 (glutathione S-transferase mu 1): implicated via orthology, IEA based on GSTM1 (Hsa)
- gstt1 (glutathione S-transferase theta 1): implicated via orthology, IEA based on GSTT1 (Hsa)
- hmox1 (heme oxygenase 1): marker via orthology, IEA based on Hmox1 (Rno)
- il10 (interleukin 10): marker via orthology, IEA based on IL10 (Hsa)
- il1b (interleukin 1 beta): marker via orthology, IEA based on IL1B (Hsa)
- il1r2 (interleukin 1 receptor type 2): implicated via orthology, IEA based on IL1R2 (Hsa)
- LOC105946938 (interleukin-1 beta-like): marker via orthology, IEA based on IL1B (Hsa)
- lzts1 (leucine zipper, putative tumor suppressor 1): implicated via orthology, IEA based on LZTS1 (Hsa)
- mxi1 (MAX interactor 1, dimerization protein): implicated via orthology, IEA based on Mxi1 (Rno)
- myd88 (myeloid differentiation primary response 88): marker via orthology, IEA based on MYD88 (Hsa)
- pik3ca (phosphatidylinositol-4,5-bisphosphate 3-kinase catalytic subunit alpha): marker via orthology, IEA based on PIK3CA (Hsa)
- pten (phosphatase and tensin homolog): implicated via orthology, IEA based on PTEN (Hsa)
- sec14l1 (SEC14-like lipid binding 1): implicated via orthology, IEA based on SEC14 (Sce)
- sec14l2 (SEC14 like lipid binding 2): implicated via orthology, IEA based on SEC14 (Sce)
- sec14l5 (SEC14-like lipid binding 5): implicated via orthology, IEA based on SEC14 (Sce)
- xrcc1 (X-ray repair complementing defective repair in Chinese hamster cells 1): implicated via orthology, IEA based on XRCC1 (Hsa)

Further genes annotated to more specific terms (143):
fat1, abl1, birc2, htra1, ctsb, LOC100490728, tap1, slc7a5, brca1, vdr, cyp26a1, ezh2, tet3, ptger3, casp8, kmt2c, ptgs2, kat2b, setd5, slc67a1, ca12, mhc1-uba12, ghrl, runx2, bcl2,
cbx8, dpp4, mhc1-uba13.4, ptger2, runx1, ptger4, ercc1, rhbdf2, spen, mhc1-uba16.3, cxcr4, becn1, azin1, krt7, kdm5b, emx2, mhc1-uba7.6, mhc1-uba5, acod1, kmt2d, ptprt, atm, fap, ephb4, mhc1-uda,
mmp2, smo, kdr, fgfr4, fubp1, efnb2, kdm4c, epb41l3, tert, tp53, msh2, LOC100491547, dab2ip, sod2, mhc1-uba13.3, calr, cxcl8a, map3k1, egfr, cdkn2b, cyp1b1, mmp1, tnfrsf10b, gpx7, tap2,
mlh1, grb7, mhc1-uba1.2, cxcl8b.2, LOC100491214, col14a1, mhc1-uca, ptch1, erbb4, chrnb4, dcc, rictor, ehmt1, junb, LOC101730710, runx3, mhc1-uaa, nos3, clptm1l, slc16a10, xpo1, arid1a, mhc1-uba16.2, mbd4, ptges,
kdm6a, axin1, mhc1-uba16, tgfbr2, cxcl8a.2, mhc1-uba6, brca2, bmp6, mmp14, mmp9.2, mhc1-uba2.2, LOC116406716, stat3, LOC100489735, mhc1-uba13, slc1a5, krt17, pagr1, jak2, ehmt2, wwox, fes, stat3.2, chrna7, fas,
mgmt, fanca, htra4, cyp19a1, tet2, LOC100490385, idh2, socs1, hoxb7, cdc5l, chrna5, foxp1, sult1a1, bmi1, pbx3, mhc1-uba4, foxa1, ptgs1

Identifier: DOID:5041
Synonyms: esophagus cancer; malignant tumor of esophagus
Parent terms: is a gastrointestinal system cancer; is a Esophageal Neoplasms
Child terms with annotated genes: palmoplantar keratoderma-esophageal carcinoma syndrome (1); esophageal carcinoma (151)
